GO term: cellular response to chemical stress
Species: Schizosaccharomyces pombe
Database: Gene Ontology annotations
Description: Any process that results in a change in state or activity of a cell (in terms of movement, secretion, enzyme production, gene expression, etc.) as a result of a chemical stimulus indicating the organism is under stress.
Identifier: GO:0062197
Parent terms: is a cellular response to stress; is a cellular response to chemical stimulus
Child terms with annotated genes: cellular response to oxidative stress (40); cellular response to osmotic stress (15); cellular response to nitrosative stress (2)
Aspect: biological process
Evidence codes: IEA electronic annotation

Genes annotated directly (1):
- yhb1 (nitric oxide dioxygenase): involved in, IEA

Further genes annotated to more specific terms (54):
- ada2 (SAGA complex subunit Ada2)
- bcp1 (thioredoxin peroxidase)
- but1 (thioredoxin family protein But1)
- cmk1 (calcium/calmodulin-dependent protein kinase Cmk1)
- cmk2 (MAPK-activated protein kinase Cmk2)
- csx1 (RNA-binding protein Csx1)
- ctt1 (catalase A)
- eos1 (N-glycosylation protein)
- fmd2 (glutathione-dependent formaldehyde dehydrogenase)
- glo1 (glyoxalase I glo1)
- gpd1 (glycerol-3-phosphate dehydrogenase Gpd1)
- gpx1 (H2O2 scavenger glutathione peroxidase Gpx1)
- grx1 (glutaredoxin Grx1)
- grx2 (glutaredoxin Grx2)
- grx3 (CIA machinery monothiol glutaredoxin Grx3)
- gst3 (glutathione S-transferase Gst3)
- lkh1 (dual-specificity)
- lon1 (Lon protease)
- mxr1 (peptide methionine sulfoxide reductase)
- mxr2 (peptide-methionine (R)-S-oxide reductase Mxr2)
- nce103 (carbonate dehydratase)
- orb6 (serine/threonine protein kinase Orb6)
- oxs1 (oxidative stress transcription coactivator/ribosome recycling protein Oxs1)
- pap1 (DNA-binding transcription factor, oxidative stress-responsive Pap1/Caf3)
- pdi2 (ER protein disulfide isomerase Pdi2)
- pgr1 (glutathione reductase Pgr1;glutathione-disulfide reductase Pgr1)
- pkd2 (plasma membrane TRP-like calcium ion channel Pkd2)
- plb1 (lysophospholipase 1)
- plg7 (1-alkyl-2-acetylglycerophosphocholine esterase)
- pmp20 (thioredoxin-related chaperone Pmp20)
- pof14 (F-box protein Pof14)
- pos5 (NADH kinase Pos5)
- ptc1 (serine/threonine protein phosphatase PP2C catalytic subunit Ptc1)
- ptc3 (protein phosphatase PP2C catalytic subunit Ptc3)
- ptc4 (mitochondrial serine/threonine protein phosphatase PP2C catalytic subunit Ptc4)
- skb1 (protein arginine N-methyltransferase Skb1)
- sod1 (superoxide dismutase Sod1)
- sod2 (manganese superoxide dismutase)
- SPOM_SPBC16A3.14 (mitochondrial ribosomal protein subunit S26)
- SPOM_SPBC3H7.04 (mitochondrial 37S ribosomal protein mS42)
- SPOM_SPCC4B3.06C (NADPH-dependent FMN reductase)
- srk1 (MAPK-activated protein kinase Srk1)
- sro1 (protein sro1)
- srx1 (sulfiredoxin)
- sty1 (mitogen-activated protein kinase Sty1)
- tcb1 (tricalbin, C2 domain protein (phospholipid binding) ER-plasma membrane tethering protein Tcb1)
- tcb3 (tricalbin)
- tdh1 (glyceraldehyde-3-phosphate dehydrogenase Tdh1)
- tpx1 (thioredoxin peroxidase Tpx1)
- trk2 (plasma membrane potassium ion transmembrane transporter Trk2)
- trr1 (thioredoxin reductase Trr1)
- trx1 (thioredoxin Trx1)
- uba42 (thiosulfate sulfurtransferase)
- wis1 (mitogen-activated protein kinase kinase Wis1)
